Organism: Homo sapiens
Source: miEAA, NPInter mature

microRNAs (7):
- hsa-miR-596
- hsa-miR-450b-3p
- hsa-miR-1281
- hsa-miR-330-3p
- hsa-miR-25-3p
- hsa-miR-665
- hsa-miR-628-3p

microRNA set: ERMAP
